Therapeutic Target Database, successful target

Drugs by highest clinical status
Approved: Tecovirimat  (inhibitor)

Function: Envelope protein associated with the inner side of the enveloped virion (EV) membrane.
Synonyms: Variola 37 kDa protein; VARV p37K; VARV Palmitoylated EV membrane protein; VARV Envelope protein F13
Gene: VARV p37
Target: Variola virus Envelope phospholipase F13 (VARV p37)
